Organism: Homo sapiens
Source: Enrichr library DisGeNET
Set type: genes associated with a disease
Resource: https://www.disgenet.org

Genes (279):
YARS2, INSR, CBS, ATP6V1E1, SNRPB, RASA2, NALCN, TNNT3, EBP, TGFB3, PLOD1, TPM2, FBN1, PEX13, PEX12, EPG5, CHRNE, UBE2V1, RRAS, RREB1, CFL2, KCNH1, SLC12A6, ZBTB24, AP4S1,
KCNK9, LZTR1, PAX1, CEP152, RPS23, SETD5, SON, IER3IP1, ANK1, NOTCH2, WDR73, AP1S2, CREBBP, CPT2, SHANK3, EP300, ZDHHC15, EFEMP2, SC5D, KRAS, TGFBR2, PEX1, PAK3, PIK3CA, ECM1,
FLCN, KMT2A, CHRNB1, SETBP1, CHRNG, PRMT7, DDR2, PEDS1-UBE2V1, PEX3, FGFR1, SATB2, AP4M1, EIF4A3, SPECC1L, HNRNPH2, LMBRD1, PUS1, HERC1, PEX19, RPS19, LMNA, RAB23, FOXL2, SP7, NOTCH3,
SEMA5A, CSNK2A1, HYMAI, PEX14, CHST14, SELENON, COL6A1, MED12, BRAF, ATRX, SETD2, CRLF1, SLC39A13, PIEZO2, ESCO2, PSAT1, ERLIN2, PTPN14, CPLANE1, TPM3, RAP1B, SLC2A10, RAPSN, UBE3B, TBL1XR1,
HDAC8, KDM6A, PYROXD1, RYR1, ZNF81, ARID1B, PEX26, DPM2, NEK9, ATP6V0A2, SEC24D, MID1, IRX5, STAT3, ATP6V1A, TCTN3, ZDHHC9, ANOS1, SMAD3, SHOX, SH3PXD2B, ZNF253, PEX6, NSDHL, ABCC6,
GBA1, CHRNA1, DBH, ALDH6A1, TFAP2A, TGDS, TGFB2, MOGS, KCNJ6, RAB3GAP2, KMT2D, TNNI2, ZMPSTE24, CHRND, ORC1, FAM20C, GNPAT, HPGD, EYA1, RAD21, HBA1, PEX10, RPS6KA3, SIN3A, SLC17A5,
SMCHD1, TBX4, TRPS1, TAF6, SMOC1, OTUD6B, ZNF629, B3GALT6, LGI4, DDX11, CASK, PQBP1, KANSL1, MYH3, PIGN, FGFR2, FAT4, SMC1A, SOS1, PIGY, MAP2K1, HSPG2, PPP1CB, PGM3, UPF3B,
CUL4B, MYCN, ATR, LRRC8A, ANKRD11, RUNX2, GSC, MAP3K7, IGBP1, COL6A3, CLCF1, WNT7A, FBN2, HSPA9, RBM10, KCNJ2, TRIO, GATA4, ARCN1, CLP1, IBA57, CD96, MTM1, PCLO, COL6A2,
RAF1, DSE, RAB18, SNX14, PEX5, MYPN, FGFR3, MEGF10, STAC3, MYH7, PIGA, CTNND2, FGF8, CDC45, PEX2, HRAS, PIGT, KAT6B, ACTA1, PURA, EIF2AK3, EFNB1, PLAGL1, TBC1D20, PTPN11,
HNRNPK, MEGF8, MPP4, RAP1A, COL13A1, AKT1, APC2, NSD1, TMEM216, ZNF763, MYH2, FH, MECP2, PTEN, HSD17B4, SMC3, DCHS1, ZNF592, MAP2K2, MYMK, GFPT1, PEX11B, RECQL4, CHST3, SPEG,
PEDS1, RIN2, A2ML1, ZNF436, NEB, RIT1, NRAS, GNE, PEX16, TUBB, SIX1, NIPBL, CHAMP1, TGFBR1, ALG3, ATP7A, ZNF569, ARX, PDHX, G6PC3, POGZ, FLNA, OCLN, RAB3GAP1, COL12A1,
HBA2, SOS2, OFD1, NAA10

Gene list: Byzanthine arch palate
